Organism: Saccharomyces cerevisiae S288C
Source: Alliance of Genome Resources disease annotations
Evidence codes: IEA electronic annotation; ISS sequence or structural similarity

Associated genes (6):
- CUP9 (Cup9p): implicated, ISS based on MEIS1 (Hsa) PMID:25860149
- DAL80 (Dal80p): implicated via orthology, IEA based on GATA2 (Hsa)
- GAT1 (Gat1p): implicated via orthology, IEA based on GATA2 (Hsa)
- GTT2 (glutathione transferase GTT2): implicated via orthology, IEA based on GSTT1 (Hsa)
- GZF3 (Gzf3p): implicated via orthology, IEA based on GATA2 (Hsa)
- NPL3 (mRNA-binding protein NPL3): marker via orthology, IEA based on SRSF1 (Hsa)

Further genes annotated to more specific terms (37):
ADP1, APC2, BAS1, CDC21, CTS2, CYC8, EST2, FAA2, GLR1, GUA1, HMX1, HSH155, IDP1, IDP2, IDP3, IRA1, IRA2, MET12, MET13, NUP145, PGI1, PLC1, PRP8, RAD10, RAD3,
SCH9, SOD2, STE6, TOP2, TRE1, TRE2, UBP12, ULP2, VPS70, YAP1801, YAP1802, YCF1

Disease: myeloid leukemia
A leukemia that is located in myeloid tissue.
Identifier: DOID:8692
Synonyms: Granulocytic Leukemia; granulocytic leukemias; leukaemia myelogenous; Myelocytic Leukemia; Myelocytic Leukemias; Myelogenous Leukemia
Parent terms: is a leukemia
Child terms with annotated genes: juvenile myelomonocytic leukemia (2); chronic myelomonocytic leukemia (1); chronic myeloid leukemia (13); acute myeloid leukemia (39)
